Organism: Rattus norvegicus
Source: Alliance of Genome Resources disease annotations
Evidence codes: IEA electronic annotation

Associated genes (1):
- Cenpf (centromere protein F): implicated via orthology, IEA based on CENPF (Hsa), Cenpf (Mmu)

Disease: Stromme syndrome
A primary ciliary dyskinesia that is characterized by autosomal recessive inheritance and ciliopathy with some type of intestinal atresia, variable ocular abnormalities, microcephaly, and has material basis in compound heterozygous mutation in the CENPF gene on chromosome 1q41.
Identifier: DOID:0110595
Synonyms: apple peel syndrome with microcephaly and ocular anomalies; CENPF-RELATED CONDITION; CENPF-RELATED DISORDERS; CILD31; jejunal atresia with microcephaly and ocular anomalies; lethal fetal brain malformation-duodenal atresia-bilateral renal hypoplasia syndrome
Parent terms: is a intestinal atresia; is a microcephaly; is a syndrome; is a Eye Abnormalities; is a primary ciliary dyskinesia
